# N-Methyl Palbociclib

Organism: Homo sapiens
Source: Probes & Drugs

Targets (4):
- CCND1 (cyclin D1): biochemical pActivity 8.3
- CCND2 (cyclin D2): biochemical pActivity 8.3
- CCND3 (cyclin D3): biochemical pActivity 8.3
- CDK4 (cyclin dependent kinase 4): biochemical pActivity 8.3
